GO term: ATP binding
Organism: Danio rerio
Source: Gene Ontology annotations
Aspect: molecular function
Evidence codes: IBA biological aspect of ancestor; IDA direct assay; IEA electronic annotation; ISS sequence or structural similarity
Binding to ATP, adenosine 5'-triphosphate, a universally important coenzyme and enzyme regulator.
Identifier: GO:0005524
Synonyms: Mg-ATP binding; MgATP binding
Parent terms: is a adenyl ribonucleotide binding; is a purine ribonucleoside triphosphate binding; is a anion binding

Genes annotated directly (11):
- cftr (CF transmembrane conductance regulator): enables, IDA PMID:28735752; IEA
- pi4k2a (phosphatidylinositol 4-kinase type 2 alpha): enables, ISS
- cdc123 (cell division cycle 123 homolog (S. cerevisiae)): enables, ISS
- p2rx5 (purinergic receptor P2X, ligand-gated ion channel, 5): enables, IDA PMID:12127972; IEA
- p2rx4a (purinergic receptor P2X, ligand-gated ion channel, 4a): enables, IDA PMID:12127972; IDA PMID:22535247; IDA PMID:24082111; IDA PMID:24878662; 5 more
- sik3 (SIK family kinase 3): enables, IEA; ISS
- abcb8 (ATP binding cassette subfamily B member 8): enables, IEA; ISS
- acvr1l (activin A receptor, type 1 like): enables, IEA; ISS PMID:9566954
- cdkl1 (cyclin dependent kinase like 1 (CDC2 related kinase)): enables, IEA; ISS PMID:29574323
- pip5k1aa (phosphatidylinositol-4-phosphate 5-kinase, type I, alpha, a): enables, IDA PMID:27439870; IDA PMID:29959184; IEA
- p2ry1 (purinergic receptor P2Y1): enables, IBA

Genes annotated directly: enables, IEA (1234):
aak1a, aak1b, aars1, aars2, aarsd1, abca12, abca1a, abca1b, abca2, abca3b, abca4b, abca5, abca7, abcb10, abcb11a, abcb11b, abcb6a, abcb6b, abcb7, abcb9, abcc1, abcc10, abcc12, abcc13, abcc3,
abcc4, abcc6a, abcc6b.2, abcc8, abcc8b, abcc9, abcd2, abcf2b, abcf3, abcg2a, abcg2c, abcg2d, abcg4a, abcg8, abch1, abl1, abl2, acaca, acacb, aclya, aclyb, acss1, acss2l, acvr1ba, acvr1bb,
acvr1c, acvr2aa, acvr2ab, acvr2bb, acvrl1, adck2, adcy1b, adcy2a, adcy2b, adcy3a, adcy3b, adcy5, adcy6a, adcy6b, adcy7, afg1la, afg1lb, afg2a, afg2b, afg3l1, ak1, ak2, ak3, ak5, ak6,
ak7a, ak7b, ak8, ak9, akt3b, aldh18a1, alk, alpk1, alpk2, alpk3a, alpk3b, ascc3, ass1, atad1a, atad1b, atad2, atad2b, atad5a, atad5b, atp10a, atp10b, atp10d, atp11a, atp11b, atp11c,
atp13a1, atp13a3, atp1a3a, atp2a1l, atp2a2a, atp2a2b, atp2a3, atp2b1a, atp2b1b, atp2b2, atp2b3a, atp2b3b, atp2c1, atp6v1ab, atp7b, atp8a1, atp8a2, atp8b1, atp8b2, atp8b3, atp8b4, atp8b5a, atp8b5b, atp9a, atp9b,
atrx, atrxl, aurkb, axl, bbs10, bbs12, bckdk, bcs1l, blk, blm, bmp2k, bmpr1ab, bmpr1ba, bmpr2a, braf, brip1, brsk1a, brsk1b, brsk2a, brsk2b, bsk146, btaf1, btk, bub1, cad,
camk1a, camk1b, camk1gb, camk2a, camk2b1, camk2b2, camk2d1, camk2d2, camk2g1, camk2g2, camkk1a, camkk2, camkva, camkvb, camkvl, cars1, cars2, caska, caskb, cct8, cdc42bpaa, cdc42bpab, cdc42bpb, cdc7, cdk10,
cdk11b, cdk12, cdk13, cdk14, cdk15, cdk16, cdk17, cdk18, cdk19, cdk20, cdk21, cdk4, cdk6, cdk8, cdk9, cenpe, chd1, chd1l, chd2, chd3, chd4a, chd4b, chd5, chd6, chd7,
chd8, chd9, chek1, chek2, chtf18, chuk, ciita, cita, ckba, ckma, ckmt2a, clk2a, clk4a, clk4b, clp1, clpb, cmpk1, cmpk2, cps1, csf1ra, csf1rb, csnk1da, csnk1db, csnk1g1, csnk1g2a,
csnk1g2b, csnk2a1, csnk2a2b, csnk2a4, dalrd3, dapk1, dapk2a, dapk2b, dapk3, dars2, dcakd, dck, dclk1a, dclk2a, dclk2b, dclk3, ddr1, ddr2a, ddr2b, ddr2l, ddx10, ddx11, ddx17, ddx20, ddx21,
ddx23, ddx24, ddx31, ddx39aa, ddx39b, ddx3xa, ddx3xb, ddx4, ddx41, ddx42, ddx43, ddx46, ddx5, ddx51, ddx52, ddx55, ddx6, ddx61, dguok, dhx15, dhx29, dhx30, dhx32a, dhx32b, dhx33,
dhx34, dhx35, dhx36, dhx37, dhx40, dhx57, dhx58, dhx8, dhx9, dicer1, dlg3, dlg4a, dlg4b, dlg5a, dlg5b.1, dna2, dnah1, dnah10, dnah12, dnah2, dnah3, dnah5, dnah5l, dnah6, dnah7,
dnah9, dnah9l, dnaja, dnhd1, dqx1, drc11, dstyk, dtymk, dync2h1, dyrk1ab, dyrk1b, dyrk2, dyrk3, dyrk4, ears2, eef2k, eif2ak1, eif2ak3, eif2ak4, eif4a2, eif4a3, ek1, ep400, epha2b, epha3,
epha4a, epha4b, epha4l, epha6, epha7, epha8, ephb1, ephb2a, ephb2b, ephb3a, ephb3b, ephb4a, ephb4b, ephb6, eprs1, erbb3a, erbb3b, erbb4a, erbb4b, ercc3, ercc6, ercc6l2, ern1, ern2, fancm,
farsa, fbh1, fcsk, fer, fes, fgfr1a, fgfr1b, fgfr2, fgfr3, fgfr4, fign, fignl2, flt4, fpgs, frk, fyna, fynb, gak, galk2, gars1, gc2, gck, get3, gkup, gmps,
grk3, grk4, grk5, grk5l, grk6, grk7a, grk7b, gsk3aa, gsk3ba, gsk3bb, gucy2ca, gucy2cb, gucy2d, gucy2f, gucy2g, guk1a, hars, haspin, hck, helq, hfm1, hipk1a, hipk1b, hipk2, hipk3a,
hipk3b, hkdc1, hltf, hsp70.2, hspa12a.1, hspa12a.2, hspa13, hspa14, hspa1b, hspa4l, hspa8, hspa8b, hsph1, hunk, hyou1, iars1, iars2, igf1ra, igf1rb, ighmbp2, ikbkb, ino80, insra, ippk, irak1,
irak3, irak4, itk, itpk1a, itpk1b, jak1, jak3, kalrna, katna1, katnal1, katnal2, kdr, kdrl, kif11, kif13a, kif13ba, kif13bb, kif14, kif15, kif16ba, kif16bb, kif17, kif19, kif1aa, kif1ab,
kif1b, kif1ca, kif20a, kif20ba, kif20bb, kif21a, kif21b, kif22, kif23, kif25, kif26aa, kif26ab, kif26ba, kif26bb, kif28, kif2a, kif2c, kif3a, kif3b, kif3ca, kif3cb, kif5aa, kif5ab, kif5ba, kif5bb,
kif5c, kif6, kif7, kif9, kifc1, kifc3, kifl, kita, kitb, ksr1a, ksr1b, ksr2, lars1b, lats2, lig1, lig3, limk1b, limk2, lmtk2, lmtk3, lmtka, lmtkb, lonp1, lonp2, lrguk,
lrrk1, lrrk2, ltk, magi1a, magi1b, magi2a, magi2b, magi3a, magi3b, magixa, magixb, map2k4a, map2k4b, map2k6, map3k1, map3k10, map3k12, map3k13, map3k14a, map3k14b, map3k15, map3k19, map3k2, map3k20a, map3k20b,
map3k21, map3k22, map3k3, map3k4, map3k5, map3k7, map3k8, map3k9, map4k1, map4k3a, map4k3b, map4k5, mapk10, mapk12a, mapk13, mapk14a, mapk14b, mapk15, mapk3, mapk7, mapk8b, mapk9, mark1, mark2a, mark2b,
mark3a, mark3b, mark4a, mark4b, mars1, mars2, mast1a, mast1b, mast2, mast3a, mast3b, mast4, mastl, matk, mccc1, mcm2, mcm3, mcm8, mcm9, mcmdc2, mdn1, melk, mertka, mink1, mkks,
mknk1, mlh1, mlh3, mmab, mov10l1, mpp1, mpp2a, mpp2b, mpp3a, mpp3b, mpp4a, mpp4b, msh3, msh4, msh5, mst1ra, mst1rb, mthfd1a, mthfd1l, myh10, myh11a, myh11b, myh14, myh7, myh7ba,
myh7bb, myh7l, myh9a, myh9b, myha, myhb, myhz1.1, myhz1.1l, myhz1.2, myhz1.3, mylk2, mylk3, mylk4a, mylk4b, mylk5, mylka, mylkb, myo10, myo10l1, myo10l3, myo15aa, myo15ab, myo15b, myo16, myo18aa,
myo18ab, myo18b, myo19, myo1b, myo1ca, myo1cb, myo1d, myo1ea, myo1f, myo1g, myo1ha, myo1hb, myo3a, myo3b, myo5aa, myo5ab, myo5b, myo5c, myo6a, myo6b, myo7aa, myo7ab, myo7ba, myo7bb, myo9aa,
myo9ab, myo9b, myo9bl, nadk2, nars1, nav2a, nav2b, nav3, nek1, nek10, nek11, nek3, nek5, nek6, nek7, nek8, nek9, nim1ka, nim1kb, nlk2, nlrb5, nlrc10, nlrc11, nlrc3, nlrc5,
nlrc6, nlrc7, nlrc8, nlrc9, nlrp12l, nlrp16, nlrp3, nlrp3l, nlrp3l2, nlrx1, nme7, nod1, npr1a, npr1b, npr2, nrbp2a, nrbp2b, nsfa, nsfb, ntrk1, ntrk2a, ntrk2b, ntrk3a, ntrk3b, nuak1a,
nuak1b, nuak2, nubp1, nubp2, obscna, ola1, orc1, p2rx3a, p2rx3b, p2rx8, pak1, pak4, pak5, pak6a, pak6b, pals1b, pals2a, pals2b, pan3, pank1a, pank2, pank4, papola, papss2b, pask,
pbk, pcxa, pcxb, pdgfra, pdgfrb, pdik1l, pdk1, pdk2a, pdk3a, peak1, pex6, pfkfb1, pfkfb2b, pfkfb4a, pfkfb4b, pfkla, pfklb, pfkmb, pfkpa, pfkpb, phkg1b, pif1, pik3c3, pik3r4, pikfyve,
pim2, pim3, pimr100, pimr109, pimr115, pimr117, pimr118, pimr119, pimr120, pimr123, pimr124, pimr127, pimr129, pimr130, pimr131, pimr132, pimr133, pimr134, pimr135, pimr136, pimr138, pimr140, pimr141, pimr142, pimr144,
pimr145, pimr146, pimr147, pimr148, pimr150, pimr151, pimr153, pimr154, pimr156, pimr157, pimr158, pimr167, pimr169, pimr172, pimr175, pimr179, pimr187, pimr188, pimr190, pimr193, pimr199, pimr201, pimr210, pimr211, pimr213,
pimr214, pimr46, pimr47, pimr48, pimr50, pimr51, pimr52, pimr54, pimr55, pimr58, pimr63, pimr64, pimr65, pimr66, pimr67, pimr68, pimr71, pimr80, pimr81, pimr82, pimr84, pimr93, pimr94, pimr95, pip4k2ab,
pip4k2cb, pip5k1ab, pip5k1ba, pip5k1bb, pip5k1ca, pip5k1cb, pip5kl1, pkdccb, pkn1a, pkn1b, pkn2a, pkn2b, pkn3, plk2a, plk3, plk4, pms1, pms2, pnck, polq, pomk, prkaa1, prkaa2, prkacaa, prkacba,
prkcaa, prkcab, prkcbb, prkcdb, prkcea, prkceb, prkcg, prkchb, prkci, prkcq, prkd1, prkd2, prkd3, prkd4, prkg1a, prkg1b, prkg1l, prkg2, prkg2l, prkg3, prkx, prpf4ba, pskh1, psmc3, psmc4,
ptk2ab, ptk2ba, ptk6a, ptk7b, pxk, qars1, rad51, rad51d, rad54b, rad54l, rad54l2, raf1a, raf1b, recql, recql4, recql5, rfc1, rfc2, rimkla, riok2, ripk3, ripk4, rngtt, rock1, rock2a,
rock2b, ror1, ror2, ros1, rps6ka1, rps6ka2, rps6ka3a, rps6ka3b, rps6ka4, rps6ka5, rps6kal, rps6kb1a, rps6kc1, rps6kl1, rskrb, runx1, runx2b, runx3, ruvbl1, ruvbl2, ryk, sars1, sars2, sbk1, sbno2a,
scyl1, scyl2, sephs1, sephs3, sgk1, sgk2b, shprh, si:cabz01015815.1, si:cabz01066312.1, si:cabz01069012.2, si:cabz01083442.1, si:cabz01112025.1, si:ch211-108d22.2, si:ch211-114l13.13, si:ch211-122l14.5, si:ch211-132f19.7, si:ch211-133h13.1, si:ch211-145h19.2, si:ch211-149a19.3, si:ch211-151m7.3, si:ch211-15j1.1, si:ch211-15j1.4, si:ch211-15j1.5, si:ch211-165a10.2, si:ch211-167j9.5,
si:ch211-171h4.3, si:ch211-181d7.2, si:ch211-191a16.2, si:ch211-191a16.5, si:ch211-194e1.7, si:ch211-194e1.9, si:ch211-195b13.1, si:ch211-196h16.4, si:ch211-196h16.5, si:ch211-197e7.1, si:ch211-198e20.10, si:ch211-199m9.1, si:ch211-1i11.3, si:ch211-207e19.2, si:ch211-212k18.6, si:ch211-217i17.1, si:ch211-220i18.4, si:ch211-226o13.1, si:ch211-227p7.5, si:ch211-22k7.9, si:ch211-232d10.1, si:ch211-233m11.1, si:ch211-236p5.2, si:ch211-236p5.3, si:ch211-237a4.2,
si:ch211-243j20.2, si:ch211-255g12.8, si:ch211-256m1.8, si:ch211-257p13.3, si:ch211-278p9.1, si:ch211-278p9.2, si:ch211-278p9.3, si:ch211-27e6.1, si:ch211-285c6.2, si:ch211-285c6.3, si:ch211-57m13.9, si:ch73-122k23.1, si:ch73-168d20.1, si:ch73-206d17.1, si:ch73-212p10.2, si:ch73-233m11.2, si:ch73-236c18.2, si:ch73-236c18.6, si:ch73-236c18.7, si:ch73-24k9.2, si:ch73-340m8.2, si:ch73-375g18.1, si:ch73-383l1.1, si:ch73-40a2.1, si:ch73-50f9.4,
si:ch73-60h1.1, si:dkey-112g5.3, si:dkey-118k5.3, si:dkey-11n14.1, si:dkey-121n8.5, si:dkey-121n8.7, si:dkey-121n8.8, si:dkey-124l13.1, si:dkey-13n15.11, si:dkey-151g22.1, si:dkey-156k2.1, si:dkey-165e24.1, si:dkey-165o8.1, si:dkey-16p6.1, si:dkey-192d15.2, si:dkey-206f10.1, si:dkey-211e20.8, si:dkey-222h21.1, si:dkey-222h21.10, si:dkey-222h21.11, si:dkey-222h21.3, si:dkey-222h21.5, si:dkey-222h21.6, si:dkey-222h21.9, si:dkey-230i18.2,
si:dkey-233k19.3, si:dkey-23k10.2, si:dkey-240h12.4, si:dkey-240n22.1, si:dkey-248f6.3, si:dkey-265c15.9, si:dkey-26i13.8, si:dkey-26m3.3, si:dkey-27n6.1, si:dkey-286j17.4, si:dkey-28b4.8, si:dkey-29j8.1, si:dkey-37g12.1, si:dkey-51d8.1, si:dkey-51d8.3, si:dkey-58b18.7, si:dkey-58i8.5, si:dkey-59l11.10, si:dkey-61p9.9, si:dkey-71l4.4, si:dkey-72l17.5, si:dkey-7i4.1, si:dkey-80c24.1, si:dkey-82i20.1, si:dkey-8e10.3,
si:dkey-93l1.6, si:dkey-96f10.1, si:dkeyp-100h4.1, si:dkeyp-123a12.2, si:dkeyp-4c4.1, si:dkeyp-77c4.1, si:rp71-1l17.1, si:zfos-2326c3.2, si:zfos-364h11.1, sik1, sik2a, sik2b, skic2, slc22a5, slka, slkb, smarca1, smarca2, smarca4b, smarca5, smarcad1a, smarcad1b, smarcal1, smc1a, smc1b,
smc2, smc4, smchd1, snrka, snrnp200, spast, spega, spegb, spg7, sphk1, sphk2, src, srcap, srms, srpk1b, srpk2, srpk3, stard9, stk17a, stk24b, stk25a, stk25b, stk3, stk31, stk33,
stk36, stk38b, stk38l, stk39, stk40, strada, stradb, styk1a, styk1b, suclg2, supv3l1, syk, syn1, syn2a, syn2b, syn3, taok1a, taok1b, taok2a, taok2b, taok3a, tap1, tap2a, tap2t, tars2,
tars3, tbck, tdrd12, tdrd9, tec, tek, tesk1a, tesk1b, tex14, tgfbr2a, tgfbr2b, tgfbr2l, tie1, tjp1a, tjp1b, tjp2a, tjp2b, tjp3, tlk1a, tlk1b, tlk2, tnika, tnikb, tnk1, tnk2a,
tnk2b, tnni3k, top2a, top2b, tor1, tor1l2, tor3a, tp53rk, trib1, trib2, trioa, triob, trip13, trit1, trpm7, ttbk1a, ttbk1b, ttbk2a, ttbk2b, ttf2, ttk, ttn.1, twnk, txk, tyk2,
tyro3, ube2c, ube2e3, ube2l3b, ube2m, uck1, uck2a, uck2b, uckl1a, uckl1b, uhmk1, ulk1b, ulk2, ulk4, unm_sa1261, upf1, vars1, vcp, vps4b, vrk1, vrk2, vrk3, vwa8, wars1, wars2,
wee1, wee2, wnk1a, wnk1b, wnk2, wnk3, wnk4a, wnk4b, wrn, wu:fb13g09, wu:fc43d05, xrcc2, xrcc5, yars1, yars2, yes1, yme1l1a, yme1l1b, yrk, ythdc2, zgc:113162, zgc:153738, zgc:158263, zgc:162952, zgc:174180,
zgc:174944, zgc:194906, zgc:66156, zgc:86598, zmp:0000000653, zmp:0000000881, zmp:0000000896, zmp:0000001020, zranb3

Genes annotated directly: enables, IEA; IBA (8):
- rrm1 (ribonucleotide reductase M1 polypeptide)
- abcd1 (ATP binding cassette subfamily D member 1)
- rtel1 (regulator of telomere elongation helicase 1)
- abcf2a (ATP binding cassette subfamily F member 2a)
- clpxb (caseinolytic mitochondrial matrix peptidase chaperone subunit Xb)
- abcd4 (ATP binding cassette subfamily D member 4)
- clpxa (caseinolytic mitochondrial matrix peptidase chaperone subunit Xa)
- hsp90ab1 (heat shock protein 90 alpha family class B member 1)
